Transcription factor: VAX2 (ventral anterior homeobox 2)
Species: Homo sapiens
Database: ChEA3 tissue library, other lower GI
Content: genes co-expressed with the factor in samples of this tissue

Co-expressed genes (300):
PCDHGA12, PPM1AP1, SYPL2, PCDHGB7, HCN2, RP11-730A19.9, LOXL2, BDKRB2, PLBD2, TIMP2, SERINC4, PRKCA, LTBP2, TRAM2, SPOCK1, ALDH1L2, ANTXR1, THBS2, RP5-878I13.2, CYP2F2P, TPP1, PCDHGA11, ADRA1D, EPAS1, S1PR3,
KIF26B, EHD3, FBXL7, DKK3, LOX, GS1-184P14.2, GPNMB, GDF1, ASAP1, ZMAT3, C14orf132, FBLN5, PEAR1, PCDHGA4, F2R, GJA3, FADS2, HS3ST3A1, EDA2R, AC004057.1, PCDHGA7, ULBP2, TGFBI, AHRR, SPMAP2L,
VAT1L, MTND4P14, RPS26P15, IRX2-DT, MMP2, RP11-100G15.7, KDELR3, PXDN, GLIS1, MAGOH3P, OLFML2A, ARHGAP23, AC012065.5, PCDHGB1, INSYN2B, DPY19L2P5, AFAP1, PCDHGA3, MASP1, AC000078.5, RNF182, AXL, OR2S1P, SCN8A, FHL2,
SLC1A5, SH3PXD2A, PCDHGB5, ST6GALNAC4P1, STS, DRAM1, MKX, CALD1, NID2, SLC6A9, SPOCD1, MMP14, LPAR1, PDGFRB, CUX1, LAMA1, HTR1B, GPR176, MFAP4, PCDHGB2, BACE1, KLF17P2, SRPX2, ACVR1, SCD,
ECE1, ITGA11, NID1, EXT1, DUSP7, FAM43A, MAP1LC3B, FOXL2NB, MARCHF4, RP11-589M4.4, CTIF, TGFB1, MAMLD1, CITED2, CREB3L2, RP11-195F19.29, GARS1, GORASP2, HOXD10, CTD-2228K2.2, IRX2, GBX2, GABRA5, ULBP3, PXK,
STC2, PRNP, BAG2, RP11-310H4.6, SLC2A10, MRC2, PSG5, SLC16A2, FAM167A, HTR6, GOLGA7, CRTC3, DNM1P34, PRRX1, EHD2, OTULINL, RND3, XPOT, ZBTB4, L1CAM, GNA12, EVC, NT5E, SLC7A11, CGB7,
CALU, OXTR, KRTAP1-5, KLHL29, UBAP2L, CBS, LDLR, TEX261, YWHAQP6, LRP1, ARHGAP24, CRTAP, PCDHGA2, TSSK5P, SSC5D, RP11-1348G14.6, NTF4, SEPTIN11, RPLP1P13, RP11-339B21.8, ELSPBP1, OR1F2P, TSHZ1, PRELP, CNNM1,
MXRA7, CTD-2228K2.1, LAMP1, HLA-U, CSMD2, FGF7, FTL, NETO1, DIRC1, PIP5K1C, PTGFRN, FILIP1L, FKBP10, KCTD7, ATP8B2, KIRREL1, KRT34, PDCD1LG2, WNT5A, RP4-614C10.1, NAV1, TBC1D20, ZSWIM5P1, CDC42EP3, GLI2,
SSTR1, FRMD6, VASN, SLC41A1, RIPPLY1, TFAP2C, CH17-472G23.1, GAL3ST2, PCDHGA9, KCTD10, VCL, RASA3, AC008522.1, LATS2, FAM180A, FBXO10, MPZL1, PDE7B, CLMP, RAB3B, LOXL4, PDE4B, PCDHGA10, UBE2V1, BCL9L,
ARCN1, CTB-60B18.22, COL5A1, FMN2, AC004231.7, RAB7A, CDH13, PATL1, RP11-566K19.5, ICAM5, PDGFD, SPHKAP, KCND2, RP11-212D19.4, LLNLR-271C9.1, DPYSL2, SETD7, FOXO3B, FADS1, HSPB6, ADM2, CHAC1, SELENON, SYT11, AC026954.6,
RP11-563H6.1, STXBP1, RP11-989E6.13, CDK2AP1, COL6A3, PCDHGA1, SNX19, CH507-42P11.2, CRISPLD2, RAI14, NXPH4, TFE3, RHBDD1, KIF3C, COX7CP1, TPM4, SHC3, RP11-438J1.1, RAB11FIP5, FNDC3A, MYH9, MBNL2, LPCAT2, NDST1, FYCO1,
C6orf89, C17orf100, CACNA1H, DSEL, CDH4, RP5-884C9.3, CEMIP, AC018696.1, ERMP1, SQSTM1, F2RL2, PCDHGB3, YARS1, RP11-577H5.5, DOCK11, PARVA, SLC9A1, CDKN1A, S100A5, LITAF, LAMC1, IRS1, CD274, PCOLCE, ABHD4
